LRRC26 (Homo sapiens): relations recorded in curated interaction databases

LRRC26 interacts with KCNMA1 (IntAct/DIP) [PMID 20613726].
LRRC26 is in a complex with KCNMA1 (CORUM) [PMID 20613726].